Organism: Rattus norvegicus
Source: miEAA, GO Annotations indirect mature

microRNAs (7):
rno-miR-124-3p, rno-miR-15b-5p, rno-miR-16-5p, rno-miR-195-5p, rno-miR-214-3p, rno-miR-29b-3p, rno-miR-9a-5p

microRNA set: positive regulation of cell-substrate adhesion (GO:0010811)
